Organism: Homo sapiens
Source: ChEA3 tissue library, upper GI
Content: genes co-expressed with the factor in samples of this tissue

Co-expressed genes (300):
PPT1 MCM2 PCNA NOP56P1 PDIA3 VAV2 MCM7 SF3B3 SH2B2 XRCC6 MYBL2 PKM KRT9 NEK2P4 KLK14 HMX1 VAX2 UHRF1 SLC9A3P2 C1QL4 HOXD11 SNRPB GEMIN8P4 TIGD3 GJA3
SRP9P1 TLX1 INHA XRCC6P2 SSTR5 MATN3 HOXD13 PSPHP1 IQCJ-SCHIP1 NECAB2 MTX1LP RP5-961K14.1 SCD TSSK6 FERMT1 ULBP3 CCT5 HMGA1P8 SLC25A5P5 ALDOA HOXC13 LMNB1 EGFR ESYT1 IRAK1
SEPHS2 ALX4 RPN2 RP11-603B24.2 CCT6A DNAJC11 ALG1L6P OGFR YBX1P2 RP11-500M8.7 RP11-989E6.13 ANXA2P1 CRYBB2 PPIAP9 PFN1 LDHA ABHD17AP4 COL17A1 HDGF MYOF DDX28 RANP1 HSPE1P3 CCT3 POTEF
EIF5A FSCN1 FOXM1 G6PD MCM6 HOXC10 HOXD12 MTHFD1 FIBCD1 CSE1L EN1 AL021546.6 PAX7 RP11-262H14.5 AC018641.7 MCM4 CDC25B NOLC1 FAM53A UBQLN4P1 LHX3 GAPDH VOPP1 GPI FASN
HNRNPA1P8 HASPIN POM121 RP11-5P18.10 HOXC9 CDH3 KRT74 BNIP3P11 DEFB126 YWHAZP2 YWHAG WNT3A RPL9P29 GRIN2D DUSP5P1 PXN RP11-571M6.15 SSU72L5 MSN RP11-216L13.21 GART RP11-146E13.5 KCNJ5-AS1 KRT18P28 AHCY
ACTBP1 AJUBA TEX19 HSPD1 ACTL8 LPCAT1 KRT8P14 CHCHD2P8 RANGAP1 RP11-458F8.1 YBX1 NUP188 ALPP SH2D2A OAS3 TPM3 PRPS1P2 RFC2 NUCLEOLIN HTR6 EEF1A1P16 UCN2 POLD2P1 SENP3-EIF4A1 SLC3A2
EIF3B FAM201B POTEKP CCT5P2 SSU72L2 PGAM1 HNRNPA3P12 GOT2 GAPDHP38 ENO1 RP4-641G12.4 RP11-274B21.4 CHCHD2P2 GTF2IP5 RP11-540B6.2 LGALS3BP CHCHD2 NRG1 XRCC5 TSSK5P MTSS2 CDC6 KLK6 AC002985.3 GAPDHP58
PCNPP1 EIF4H GAPDHP65 GOLGA8K PRELID1P1 KPNA2 RP11-244F12.1 ESPNL FTH1P15 RP11-61N20.3 SAPCD2 RP11-390G14.1 TPX2 WNT10B AC090945.1 IARS2 CDCA7 OXCT2 EEF1A2 PADI3 PRPS2 NUP210 WNT7B PLK1 NSMF
TOPBP1 SPANXA1 SPANXA2 NOP2 HNRNPA1P59 HNRNPA1P26 PRNP RPSAP76 EIF3C HNRNPA3P10 NCAPD2 MT-CO1 SPANXC RANP6 GAPDHP69 HMGA1 LY6E CTSZ PSAT1 ANLN ZNF488 ZNF572 CAPN1 HOXD9 AC078899.1
TMBIM6 RP11-343C2.11 KRT8P13 TMEM250 RP11-565P22.6 PLS3 SNRPFP1 HSPA9 PSMD2 TRRAP CEP55 TAGLN2 SUMF2 AC097711.1 SLC25A5 EMX1 ANKRD63 ADRA1B NRBF2P4 RP11-599J14.2 SLC6A2 CDC45 MYH9 FPGS KRT8P5
TVP23C-CDRT4 RP5-850E9.3 HMGA1P1 RPL8 RCC2 RP11-447H19.1 OR7C2 HNRNPA1P28 RP11-34P13.16 SLC7A8 TRAV39 NKX1-2 CTD-2033A16.2 ACTG1P24 RBM17P3 NUTM2F LAPTM4B NCOA5 GNAS AC011290.5 FANCI SLC2A4RG ARTN RP11-550F7.1 HK2P1
LAMA5 ST13P13 YWHAZP4 MMP14 UNC13D CYP2F2P NSUN2 CD276 WDR5 ITGB4 SRSF1 SPINDOC PKDREJ DARS2 ACTG1P11 ACTG1P2 ACTG1P15 ITGA6 MCM3 CYP26C1 TP53TG5 GANAB ACTBP2 TPD52L2 CTC-308K20.3

Transcription factor: E2F1 (E2F transcription factor 1)
